antigen processing and presentation of endogenous peptide antigen via MHC class I
Rattus norvegicus, Gene Ontology annotations

The process in which an antigen-presenting cell expresses a peptide antigen of endogenous origin on its cell surface in association with an MHC class I protein complex. The peptide antigen is typically, but not always, processed from a whole protein. Class I here refers to classical class I molecules.

Identifier: GO:0019885
Synonyms: endogenous peptide antigen processing and presentation via MHC class I
Parent terms: is a antigen processing and presentation of peptide antigen via MHC class I; is a antigen processing and presentation of endogenous peptide antigen
Child terms with annotated genes: antigen processing and presentation of endogenous peptide antigen via MHC class I via ER pathway (13)
Aspect: biological process
Evidence codes: IBA biological aspect of ancestor; IDA direct assay; IEA electronic annotation; ISO sequence orthology; ISS sequence or structural similarity

Genes annotated directly (6):
- B2m (beta-2 microglobulin): involved in, ISO
- Ide (insulin degrading enzyme): involved in, ISS; IEA; ISO
- RT1-CE16 (RT1 class I, locus CE16): involved in, ISO
- Tap1 (transporter 1, ATP binding cassette subfamily B member): involved in, IBA; ISO
- Tap2 (transporter 2, ATP binding cassette subfamily B member): acts upstream of or within, IDA PMID:1758495 | involved in, IEA; ISO
- Tapbp (TAP binding protein): involved in, IEA

Further genes annotated to more specific terms (11):
Azgp1, H2-m10.6l, H60al, LOC120093164, Raet1l, Raet1ll1, RT1-A, RT1-A2, RT1-M1-5, RT1-M2, RT1-M6-2
